molybdenum ion binding
Caenorhabditis elegans, Gene Ontology annotations

Binding to a molybdenum ion (Mo).

Identifier: GO:0030151
Synonyms: Mo ion binding; molybdenum binding
Parent terms: is a transition metal ion binding
Aspect: molecular function
Evidence codes: IEA electronic annotation

Genes annotated directly: enables, IEA (5):
F56A11.5, suox-1, F22B8.7, mocs-1, F53E10.1
